Organism: Homo sapiens
Source: Alliance of Genome Resources disease annotations
Evidence codes: IAGP association of genotype and phenotype

Associated genes (1):
- HK1 (hexokinase 1): implicated, IAGP

Disease: Charcot-Marie-Tooth disease type 4G
A Charcot-Marie-Tooth disease type 4 that has material basis in homozygous mutation in the HK1 gene on chromosome 10q22.
Identifier: DOID:0110196
Synonyms: Charcot-Marie-Tooth disease, autosomal recessive, type 4G; Charcot-Marie-Tooth disease, demyelinating, type 4G; Charcot-Marie-Tooth neuropathy type 4G; CMT4G; hereditary motor and sensory neuropathy Russe type; HMSNR
Parent terms: is a Charcot-Marie-Tooth disease type 4; is a autosomal recessive disease
